Relations of Homo sapiens GNAZ in curated interaction databases, through Pathway Commons

GNAZ interacts with AARSD1 (IntAct) [PMID 25036637]; ABCE1 (BioGRID) [PMID 25659154]; ACBD7 (IntAct/BioGRID) [PMID 28514442, 33961781]; ADGRB2 (IntAct) [PMID 28891236]; ADORA1 (HPRD) [PMID 9166747]; APOL2 (BioGRID) [PMID 26186194, 33961781]; APP (BioGRID) [PMID 21832049]; ATP6V0A1 (BioGRID) [PMID 26186194]; BIRC2 (IntAct/BioGRID) [PMID 28514442, 33961781]; CACYBP (IntAct) [PMID 25036637]; CCNL2 (IntAct/BioGRID) [PMID 26186194, 28514442]; CENPM (BioGRID) [PMID 33961781]; CERS2 (BioGRID) [PMID 33961781]; CFTR (IntAct) [PMID 35156780]; CRCP (BioGRID) [PMID 33961781]; CXCL6 (BioGRID) [PMID 33961781]; DAAM1 (IntAct/BioGRID) [PMID 26186194, 28514442, 33961781]; DCAF10 (IntAct/BioGRID) [PMID 26186194, 28514442, 33961781]; DDX19B (BioGRID) [PMID 33961781]; DMWD (IntAct/BioGRID) [PMID 28514442, 33961781]; DRD2 (HPRD) [PMID 9166747]; DRD5 (BioGRID/HPRD) [PMID 9603210]; ELAVL1 (BioGRID) [PMID 19322201]; EPHA4 (IntAct/BioGRID) [PMID 26186194, 28514442, 33961781]; EYA1 (HPRD) [PMID 11950062].
GNAZ interacts with EYA2 (BioGRID/HPRD) [PMID 10906137]; FAM171A2 (IntAct/BioGRID) [PMID 26186194, 28514442]; FBXW5 (BioGRID) [PMID 33961781]; FKBPL (IntAct) [PMID 25036637]; FYTTD1 (IntAct/BioGRID) [PMID 26186194, 28514442]; GJB7 (IntAct/BioGRID) [PMID 28514442, 33961781]; GLMP (IntAct/BioGRID) [PMID 26186194, 28514442]; GLRX3 (IntAct/BioGRID) [PMID 28514442]; GNG10 (BioGRID) [PMID 33961781]; GNG2 (BioGRID) [PMID 33961781]; GNG3 (IntAct/BioGRID) [PMID 28514442, 33961781]; GNG8 (BioGRID) [PMID 33961781]; GNGT1 (BioGRID) [PMID 33961781]; GPM6A (BioGRID) [PMID 33961781]; HBG2 (BioGRID) [PMID 33961781]; HNRNPL (BioGRID) [PMID 28611215]; HOXB5 (IntAct/BioGRID) [PMID 26186194, 28514442, 33961781]; HTT (IntAct) [PMID 17500595]; IFITM1 (BioGRID) [PMID 33961781]; ISG20 (IntAct/BioGRID) [PMID 28514442]; LRRK1 (IntAct/BioGRID) [PMID 24947832, 29513927]; MAPT (IntAct) [PMID 35063084]; MED21 (IntAct/BioGRID) [PMID 28514442, 33961781]; MLF1 (IntAct) [PMID 25036637]; MLF2 (IntAct) [PMID 25036637].
GNAZ interacts with MTHFR (IntAct/BioGRID) [PMID 26186194, 28514442, 33961781]; NMT1 (HPRD) [PMID 2153964]; NUCB1 (HPRD) [PMID 9647645]; NUDCD3 (IntAct) [PMID 25036637]; NUFIP1 (IntAct/BioGRID) [PMID 26186194, 28514442, 33961781]; OPRD1 (HPRD) [PMID 9166747]; P2RY8 (IntAct/BioGRID) [PMID 26186194, 28514442, 33961781]; PCDHGC3 (IntAct/BioGRID) [PMID 28514442, 33961781]; PRKCD (HPRD) [PMID 8429024]; PRKN (BioGRID) [PMID 35509820]; PSMD2 (IntAct) [PMID 25036637]; PTGES3L-AARSD1 (IntAct) [PMID 25036637]; RAP1GAP (BioGRID/HPRD) [PMID 10593970]; RAP1GDS1 (BioGRID) [PMID 26186194]; RD3 (IntAct/BioGRID) [PMID 28514442]; RGS10 (BioGRID/HPRD) [PMID 8774883]; RGS19 (BioGRID/HPRD) [PMID 8986788, 10906137]; RGS20 (BioGRID/HPRD) [PMID 9748279, 12379657, 12414994]; RGS7 (BioGRID/HPRD) [PMID 10092682]; RIC8A (BioGRID) [PMID 33961781]; RNASE3 (IntAct/BioGRID) [PMID 28514442]; RNF123 (IntAct/BioGRID) [PMID 26186194, 28514442]; SDC1 (IntAct/BioGRID) [PMID 28514442]; SLC25A41 (IntAct/BioGRID) [PMID 26186194, 28514442, 33961781]; SOX2 (BioGRID) [PMID 34732716].
GNAZ interacts with SPG21 (BioGRID) [PMID 33961781]; STIP1 (IntAct) [PMID 25036637]; TFCP2 (BioGRID) [PMID 31501420]; THOC7 (BioGRID) [PMID 26186194]; TM6SF2 (BioGRID) [PMID 33961781]; TMEM185A (IntAct/BioGRID) [PMID 26186194, 28514442, 33961781]; TOP3B (BioGRID) [PMID 35748872]; TUBB8 (BioGRID) [PMID 26186194]; VIRMA (BioGRID) [PMID 29507755]; YAP1 (BioGRID) [PMID 31501420].